# Autoimmune inflammation of skeletal muscle

Organism: Homo sapiens
Source: DisGeNET, all sources
Class: Disease or Syndrome

Score below 0.1, mostly text-mined (9):
CD34, FOXO3, GABPA, IL17A, SMAD3, NFE2L2, IL37, IL23A, MUC5B

UMLS: C2732697
